Gene set: endocytic transport defect WBPhenotype:0001422
Species: Caenorhabditis elegans
Database: WormEnrichr library Phenotypes WormBase 2018
Set type: genes associated with a phenotype

Genes (31):
chat-1, dhc-1, dyrb-1, gldi-4, glo-1, hgrs-1, rab-10, rab-11.1, rab-5, sand-1, saps-1, sel-2, sgk-1, smn-1, tat-1, unc-108, vha-1, vha-12, vha-13, vha-2, vha-20, vha-8, vha-9, vps-11, vps-24,
vps-28, vps-32.1, vps-32.2, vps-33.1, vtip-1, Y61A9LA.5
